GO term: regulation of gliogenesis
Species: Danio rerio
Database: Gene Ontology annotations
Description: Any process that modulates the frequency, rate or extent of gliogenesis, the formation of mature glia.
Identifier: GO:0014013
Parent terms: is a regulation of neurogenesis
Regulates: regulates gliogenesis
Child terms with annotated genes: negative regulation of gliogenesis (1); positive regulation of gliogenesis (6)
Aspect: biological process
Evidence codes: IGI genetic interaction; IMP mutant phenotype

Genes annotated directly (2):
- ctbp2a (C-terminal binding protein 2a): acts upstream of or within, IGI with ZFIN:ZDB-GENE-081203-18 PMID:25132384; IMP PMID:25132384
- sirt1 (sirtuin 1): acts upstream of or within, IGI with ZFIN:ZDB-GENE-081203-18 PMID:25132384; IMP PMID:25132384

Further genes annotated to more specific terms (7):
chd7 dhrs12la sirt2 stat3 swap70b tenm4 znf16l
